microRNA set: adenosine 5'-monophosphoramidase activity (GO:0043530)
Species: Homo sapiens
Database: miEAA, GO Annotations indirect mature

microRNAs (69):
hsa-miR-548ae-3p, hsa-miR-3689c, hsa-miR-548ah-3p, hsa-miR-4635, hsa-miR-6883-5p, hsa-miR-3913-5p, hsa-miR-3122, hsa-miR-3689b-3p, hsa-miR-4795-3p, hsa-miR-30a-5p, hsa-miR-30c-2-3p, hsa-miR-6511a-5p, hsa-miR-183-5p, hsa-miR-7851-3p, hsa-miR-7106-5p, hsa-miR-490-3p, hsa-miR-1306-5p, hsa-miR-216a-3p, hsa-miR-578, hsa-miR-6780a-5p, hsa-miR-4257, hsa-miR-4284, hsa-miR-1910-3p, hsa-miR-944, hsa-miR-128-3p,
hsa-miR-526b-5p, hsa-miR-24-3p, hsa-miR-1273h-5p, hsa-miR-3924, hsa-miR-217-5p, hsa-miR-331-3p, hsa-miR-548am-3p, hsa-miR-450a-1-3p, hsa-miR-3681-3p, hsa-miR-548aj-3p, hsa-miR-216b-5p, hsa-miR-675-3p, hsa-miR-215-5p, hsa-miR-548j-3p, hsa-miR-1224-3p, hsa-miR-1-3p, hsa-miR-3689a-3p, hsa-miR-887-5p, hsa-miR-4728-5p, hsa-miR-650, hsa-miR-6799-5p, hsa-miR-2467-3p, hsa-miR-3612, hsa-miR-4733-5p, hsa-miR-30c-1-3p,
hsa-miR-3613-3p, hsa-miR-192-5p, hsa-miR-6513-5p, hsa-miR-27b-3p, hsa-miR-30b-3p, hsa-miR-370-5p, hsa-miR-4282, hsa-miR-143-3p, hsa-miR-6785-5p, hsa-miR-3192-5p, hsa-miR-548aq-3p, hsa-miR-548x-3p, hsa-miR-149-3p, hsa-miR-1827, hsa-miR-625-5p, hsa-miR-744-5p, hsa-miR-6788-5p, hsa-miR-27a-3p, hsa-miR-6779-5p
